GO term: positive regulation of myotome development
Species: Mus musculus
Database: Gene Ontology annotations
Description: Any process that activates or increases the frequency, rate or extent of myotome development.
Identifier: GO:2000287
Parent terms: is a positive regulation of developmental process; is a regulation of myotome development
Regulates: positively regulates myotome development
Aspect: biological process
Evidence codes: IMP mutant phenotype

Genes annotated directly (1):
- Dmrt2 (doublesex and mab-3 related transcription factor 2): acts upstream of or within, IMP (positively regulates myotome development) PMID:16387292
